Organism: Rattus norvegicus
Source: Gene Ontology annotations
Aspect: cellular component
Evidence codes: IEA electronic annotation; IPI physical interaction; ISO sequence orthology

Genes annotated directly (2):
- Gabbr1 (gamma-aminobutyric acid type B receptor subunit 1): part of, IPI PMID:21063387; IEA; ISO
- Gabbr2 (gamma-aminobutyric acid type B receptor subunit 2): part of, IPI PMID:21063387; IEA; ISO

GO term: G protein-coupled GABA receptor complex
A protein complex which is capable of G protein-coupled GABA receptor activity. In human, it is usually a heterodimer composed of GABA-B receptor subunits 1 and 2.
Identifier: GO:1902712
Synonyms: G-protein coupled GABA receptor complex
Parent terms: is a G protein-coupled receptor dimeric complex; is a GABA receptor complex
